Gene set: Down syndrome
Species: Homo sapiens
Database: Enrichr library Jensen DISEASES
Set type: genes associated with a disease
Resource: http://diseases.jensenlab.org/

Genes (89):
S100B, KCNJ15, KCNJ6, CHAF1B, DSCAM, DYRK2, SOD1, DYRK1B, GART, INHA, DSCR4, DYRK3, VPS26C, CRELD1, CBS, SLX9, HMGN1, CRLF2, SETD4, LINC00158, PSEN1, BACE1, APP, PSMG1, CD79A,
BACE2, CHAT, PIGP, ITSN1, PLAC4, SYNJ1, REST, FMR1, COL6A2, SMIM11, DSCR8, RCAN1, COL6A1, MIR802, BRWD1, MTHFR, NGF, NDUFV3, DYRK4, MTRR, PCP4, SH3BGRL, APOE, DSCR10, EVA1C,
TTC3, GATA1, GABPA, PAPPA2, DOP1B, SIM2, RIPPLY3, HSA-LET-7C-5P, WDR4, TMEM50B, RCAN3, RCAN2, MTRES1, MX1, MAPT, LRRC47, AGO2, SUMO3, HSA-MIR-99A-5P, SNX27, PAPPA, MFAP4, ETS2, LINC00112, ZBTB21,
IFNAR1, SULT2B1, DBN1, RUNX1, PKNOX1, SH3BGR, CBR1, GET1, P2RY8, ADAM12, FPR1, AFP, SLC5A3, PFKL
